# ARGFX (arginine-fifty homeobox)

Organism: Homo sapiens
Source: ChEA3 tissue library, pancreas
Content: genes co-expressed with the factor in samples of this tissue

Co-expressed genes (300):
TSGA13 RP11-295P9.2 RP11-567O18.1 AC068044.1 PNLIPP1 TVP23BP1 UNGP1 RP11-673D15.8 RP11-597K23.1 USP9YP3 RBMY2FP OR7E43P AL360294.1 RP11-234N17.1 RPL17P49 AP000797.2 RBMX2P3 OR7E111P RP11-439A17.5 RP11-366I13.3 AC013267.1 CDIPTOSP NRL ELOCP31 VWC2
C1orf141 SCGB1D2 CTD-2182N23.1 RPL17P40 OTUD6A RPLP1P13 MS4A13 RP4-612B18.1 CTD-2651B20.4 DUTP5 MEIG1 HSPE1P2 STK33P1 YPEL5P2 WASHC2EP USP9YP4 CTD-2014N11.1 RP11-1042B17.2 RP1-290I10.2 RP1-196A12.1 RP11-151H2.3 AC007389.2 RPL13P RP11-254G11.1 RP4-575N6.2
RPL21P132 RP11-570G20.1 RPL11P5 RP11-429A20.2 RP1-144C9.2 EIF4A1P3 RP11-97O12.3 RP11-195C7.2 RP11-567M21.3 OR10AE3P RP11-793K1.1 RPL13AP RP11-333A23.2 MED28P8 RP11-363H12.1 RP11-214K3.25 RPL21P50 OR7E37P ROM1 RP11-730A19.7 RP11-401E9.3 C16orf82 CBX3P8 CIR1P3 RP11-465N4.2
GRPEL2P2 RP11-227H15.7 XXBAC-BCX105G6.12 AP000889.2 COX8C RP11-820K3.2 SAA3P AC133551.1 AC096649.1 RP11-609L23.2 RP11-161H23.8 RP11-700P18.2 RP11-809H16.3 RP5-1136G2.1 RP11-115M14.1 CRIPTO3 RPL12P6 AC136612.1 RPL34P1 RPEL1 SCT RPS15AP40 RP11-108B14.4 HIGD1AP8 RP11-5O23.1
MTND5P23 RP11-132G19.3 IGBP1P1 RP11-266L9.4 RP11-113K21.1 OR4C1P RP11-69M1.4 RP11-165H4.2 RFESDP1 FTLP10 RP11-112J1.1 RPL3P13 RP11-270L13.1 DYNLRB2 RPL29P28 RP4-612C19.1 USP29 FIMP1 OR4F13P MAGEB10 RP11-306I1.1 RP11-401F2.2 RP11-718B12.5 TRIM60 CTD-2028E8.1
RP11-81A22.5 RP5-1068B5.1 GPR12 RP11-434J24.2 H3-5 SNRPCP14 POTEM GTF3AP6 RP1-303A1.1 RPS15AP17 CHRNE RP11-234B24.5 GGTA2P RP11-347H15.5 RP11-310N16.1 RP11-290O12.1 TERB2 IL17C RP11-277B15.1 NDUFS5P2 VENTXP4 VDAC1P4 RPS27P25 ABCA17P RP11-697E2.12
RP11-158I9.1 MTATP6P13 HSPE1P1 MRPS21P1 RP11-179H18.5 CCDC70 GS1-388B5.4 OR5BT1P FRMD8P1 RP11-119H12.1 CKLF-CMTM1 RPL23AP25 RP11-390M11.1 RP11-692M12.5 DHRS12 RPL13P6 MYOZ1 OR52N3P RPL17P45 RP3-348I23.3 FHP1 CKAP2P1 OR7E23P RP11-67P15.1 RP1-140K8.2
RP11-360O19.5 PPP1R2P10 RP11-402L1.12 RPL23AP16 NMNAT1P1 RP11-71C5.2 RPL13P2 CTD-2086L14.1 RPL27AP EI24P1 NR1I3 RPS2P52 RP11-613G13.1 RPSAP27 OR7E106P COX5AP2 ATP1B4 DNAAF6 PPIAL4C NACAP5 RP11-680L20.1 RPL12P33 ACOD1 BGLAP KRT18P59
TP53TG3F RP11-983G14.3 CTD-2515H24.1 RPS26P56 KNOP1P4 RP11-203F10.6 AC025750.5 RP11-591L14.1 RP5-1050K3.3 TMA16P2 EIF3EP2 FLG2 RP11-129O7.2 IL26 TOMM20L KB-1582A10.1 LRRC37A7P RPL35AP3 RP11-51L5.1 RPL21P23 RP11-7F17.1 RP11-339B9.1 RP11-327P2.7 NOTO OR51N1P
RP11-578F21.3 SERBP1P4 EEF1B2P1 RP11-175E9.2 CTD-2410N18.1 RPS7P3 CTD-2014B16.2 AC104634.3 RPL5P15 PPP1R1AP1 PGAM1P11 RPS24P16 AC005229.7 RP11-2G17.1 RPL21P116 SAR1AP3 RP11-58A11.2 UBE2Q2P16 AL354828.1 RPS7P2 NACAP7 GPR61 RPL21P13 RPL17P37 NDUFS5P3
RP11-244J10.1 COX4I1P1 NXT1P1 MRPS21P2 SFTPD RP11-624L12.1 RP11-81A1.3 CTXN2 FAUP1 NDST4 RP5-1065J22.4 CA6 HTR1DP1 EIF4A1P13 LRRC74A OR6R2P HSPB2-C11orf52 ELOCP3 RP11-113C12.8 RPS15AP24 RP11-22C11.1 NRBF2P4 SPTLC1P4 OR51A3P RPL29P11
RPS12P2 OR4A40P RPL21P112 OSTCP5 OR7E47P RP11-330C7.3 AC019109.1 RP11-325E5.4 RAB42P1 RP5-1118D24.2 OR12D3 KLF17 ALG1L9P AC017079.4 RP11-389O22.5 ARL6IP1P2 RP11-415I12.1 AC241377.1 RP11-124G5.1 BCL2L10 RP11-453D16.2 HMGB1P42 RP11-359M6.2 SLC22A24 AC074019.2
